# Cellular Response to Epinephrine Stimulus (GO:0071872)

Organism: Homo sapiens
Source: Enrichr library GO Biological Process 2026
Set type: genes annotated to a Gene Ontology biological process
Resource: http://www.geneontology.org/

Genes (9):
- SIRT2 (sirtuin 2)
- RYR2 (ryanodine receptor 2)
- SNCA (synuclein alpha)
- ATP2B4 (ATPase plasma membrane Ca2+ transporting 4)
- KCNQ1 (potassium voltage-gated channel subfamily Q member 1)
- SLC9A1 (solute carrier family 9 member A1)
- PDE4B (phosphodiesterase 4B)
- PRKACA (protein kinase cAMP-activated catalytic subunit alpha)
- PDE4D (phosphodiesterase 4D)
